Organism: Rattus norvegicus
Source: Institute of Bioinformatics, Enrichment Map gene sets
Note: members projected from human orthologs

Genes (11):
Atxn2l, Foxo3, Gab1, Jak2, Map2k1, Mapk1, Mapk3, Mpl, Shc1, Stat3, Stat5b

Pathway: Thrombopoietin
